Relations of Homo sapiens PXN in curated interaction databases, through Pathway Commons

PXN interacts with AASS (BIND) [PMID 15163412]; AATK (IntAct/BioGRID) [PMID 35384245]; ABL1 (BioGRID/HPRD) [PMID 9603926, 12777393, 36736316]; ABL2 (BioGRID) [PMID 36736316]; ABLIM1 (BioGRID) [PMID 34079125]; ACO1 (IntAct/BioGRID) [PMID 23414517]; ACTG1 (BIND) [PMID 15163412]; ACTN1 (BioGRID) [PMID 35831314]; ADAM10 (BioGRID) [PMID 23317503]; ADAM17 (BioGRID) [PMID 23317503]; ADSL (BioGRID) [PMID 27684187]; AHCY (IntAct/BioGRID) [PMID 21988832]; AKAP9 (BioGRID) [PMID 34079125]; ALK (BioGRID) [PMID 16105984]; ALMS1 (BioGRID) [PMID 34079125]; ANKHD1 (BioGRID) [PMID 34079125]; ANKRD52 (BioGRID) [PMID 34079125]; ANXA2 (BIND) [PMID 15163412]; AP2A2 (IntAct/BioGRID) [PMID 31980649]; AP2B1 (BioGRID) [PMID 34079125]; APBB1IP (IntAct) [PMID 26053221]; APC (IntAct/BioGRID) [PMID 20224554, 34079125]; AR (HPRD) [PMID 12941817]; ARF1 (BioGRID) [PMID 16332543]; ARHGAP5 (BioGRID) [PMID 10092539].
PXN interacts with ARHGEF12 (BioGRID) [PMID 34079125]; ARHGEF2 (BioGRID) [PMID 24706358, 35831314]; ARHGEF6 (IntAct/BioGRID) [PMID 31980649, 34079125]; ARHGEF7 (IntAct/BioGRID/HPRD) [PMID 10330411, 12006652, 31980649, 34079125, 35271311, 35831314]; ARID3B (BIND) [PMID 15163412]; ARNT (BioGRID) [PMID 27684187]; ASAP1 (IntAct/BioGRID/HPRD) [PMID 12149250, 15632162, 16636290, 35831314]; ASAP2 (BioGRID/HPRD) [PMID 10749932]; ASNS (BioGRID) [PMID 26344197]; ATP5F1A (BioGRID) [PMID 35831314]; BAG2 (BioGRID) [PMID 34079125]; BAG3 (BioGRID) [PMID 34079125]; BANF1 (BIND) [PMID 15163412]; BCAR1 (BioGRID/HPRD) [PMID 8810278, 9759889, 11577104, 34079125, 35831314]; BCAR3 (BioGRID) [PMID 34079125]; BCL2 (HPRD) [PMID 10417825]; BCR (BioGRID) [PMID 7534286]; BICD1 (BioGRID) [PMID 28718761]; BICD2 (BioGRID) [PMID 28718761]; BIRC6 (BioGRID) [PMID 34079125]; BLK (IntAct/BioGRID) [PMID 32296183]; CAMSAP1 (BioGRID) [PMID 34079125]; CAP1 (BioGRID) [PMID 26344197]; CAPRIN1 (BIND) [PMID 15163412]; CAPZA2 (BIND) [PMID 15163412].
PXN interacts with CASP3 (HPRD) [PMID 11825902]; CBL (BioGRID) [PMID 8641358, 22203672, 28415719]; CCDC138 (BioGRID) [PMID 34079125]; CCDC18 (BioGRID) [PMID 34079125]; CCDC80 (BIND) [PMID 15163412]; CCDC85C (BioGRID) [PMID 34079125]; CCP110 (BioGRID) [PMID 34079125]; CD36 (IntAct) [PMID 20037584]; CDC16 (BioGRID) [PMID 34079125]; CDC23 (BioGRID) [PMID 34079125]; CDC37 (BioGRID) [PMID 34079125]; CDC42 (DIP) [PMID 19492042]; CDH1 (BioGRID) [PMID 25468996, 35831314]; CDK5RAP2 (BioGRID) [PMID 34079125]; CEACAM1 (BioGRID/HPRD) [PMID 11035932]; CEP131 (BioGRID) [PMID 34079125]; CEP152 (BioGRID) [PMID 34079125]; CEP192 (BioGRID) [PMID 34079125]; CEP350 (BioGRID) [PMID 34079125]; CEP97 (BioGRID) [PMID 34079125]; CFTR (IntAct) [PMID 26618866, 29924966, 31324722, 36012204]; CHMP5 (BioGRID) [PMID 22863883]; CKAP4 (BIND) [PMID 15163412]; CLTC (IntAct/BioGRID/HPRD) [PMID 10330411, 31980649]; CNOT1 (BioGRID) [PMID 34079125].
PXN interacts with CNOT10 (BioGRID) [PMID 34079125]; CNTROB (BIND/BioGRID) [PMID 15163412, 34079125]; COG5 (BIND) [PMID 15163412]; COL12A1 (BIND) [PMID 15163412]; COL1A1 (BIND) [PMID 15163412]; COL1A2 (BIND) [PMID 15163412]; COL4A1 (BIND) [PMID 15163412]; COL5A1 (BIND) [PMID 15163412]; COL5A2 (BIND) [PMID 15163412]; COL6A1 (BIND) [PMID 15163412]; COL6A2 (BIND) [PMID 15163412]; COL6A3 (BIND) [PMID 15163412]; COL8A1 (BIND) [PMID 15163412]; COPE (BioGRID) [PMID 27684187]; CREB3L2 (IntAct/BioGRID) [PMID 21988832]; CRK (IntAct/DIP/BioGRID/HPRD) [PMID 10085298, 12198159, 12799422, 26656091]; CRKL (IntAct/BioGRID/HPRD) [PMID 7493940, 11463817]; CRYBG3 (BioGRID) [PMID 34079125]; CSK (IntAct/BioGRID/HPRD) [PMID 7529872, 14665621, 31980649, 36736316]; CSNK1A1 (IntAct/BioGRID) [PMID 31980649]; CSNK1A1L (IntAct/BioGRID) [PMID 31980649]; CTNNB1 (IntAct/BioGRID) [PMID 22728435, 27684187, 35831314]; CTTN (BIND/IntAct/BioGRID) [PMID 15719014, 25241761, 35831314]; CUL3 (BioGRID) [PMID 35563538]; DAZL (BioGRID) [PMID 33961781].
PXN interacts with DBT (BIND) [PMID 15163412]; DCP1A (BioGRID) [PMID 34079125]; DCP1B (BioGRID) [PMID 34079125]; DCTN4 (BIND) [PMID 15163412]; DDRGK1 (BioGRID) [PMID 32807901]; DDX1 (BIND) [PMID 15163412]; DDX20 (BioGRID) [PMID 34079125]; DGUOK (IntAct/BioGRID) [PMID 21988832]; DIAPH1 (BioGRID) [PMID 35831314]; DLG1 (IntAct) [PMID 12444549]; DLG5 (BioGRID) [PMID 34079125]; DLGAP5 (BioGRID) [PMID 34079125]; DNAH3 (BIND) [PMID 15163412]; DNMBP (BioGRID) [PMID 34079125]; DOCK4 (BioGRID) [PMID 34079125]; DOK2 (HPRD) [PMID 12777393]; DPM1 (IntAct/BioGRID) [PMID 31980649]; DPY30 (IntAct/BioGRID) [PMID 32296183, 34079125]; DSTN (BioGRID) [PMID 22939629]; DVL1 (BioGRID) [PMID 34079125]; DVL2 (BioGRID) [PMID 35831314]; DYNC1I2 (BioGRID) [PMID 22553211]; DYNC1LI1 (BioGRID) [PMID 28718761]; DYNLL1 (BioGRID) [PMID 33961781, 35271311]; DYNLL2 (BioGRID) [PMID 33961781, 35271311].
PXN interacts with EGFR (IntAct) [PMID 15657067]; ELP6 (BioGRID) [PMID 34079125]; EMD (BIND) [PMID 15163412]; ENG (IntAct/BioGRID) [PMID 31540324]; ENO1 (BIND) [PMID 15163412]; ENTR1 (BioGRID) [PMID 34079125]; EPHB1 (HPRD) [PMID 15107421]; ERC1 (BioGRID) [PMID 34079125]; ESR1 (IntAct/BioGRID) [PMID 31527615]; ESR2 (BioGRID) [PMID 29509190]; EWSR1 (BIND) [PMID 15163412]; EXOSC8 (IntAct/BioGRID) [PMID 26186194, 28514442, 31980649, 33961781]; FAAH (BIND) [PMID 15163412]; FAU (BIND) [PMID 15163412]; FBLN1 (IntAct) [PMID 12200142]; FERMT2 (BioGRID) [PMID 34079125]; FLNA (BIND) [PMID 15163412]; FN1 (BIND/IntAct/BioGRID) [PMID 15163412, 19738201, 21985969]; FYN (BioGRID/HPRD) [PMID 10804218]; G3BP1 (BIND) [PMID 15163412]; GAB1 (IntAct) [PMID 14665621, 16717135]; GAK (IntAct/BioGRID) [PMID 31980649]; GALE (BioGRID) [PMID 26344197]; GAPDH (BIND) [PMID 15163412]; GART (IntAct/BioGRID) [PMID 21988832].
PXN interacts with GCC2 (BioGRID) [PMID 34079125]; GIT1 (BIND/IntAct/BioGRID/HPRD) [PMID 12153727, 12629171, 15793570, 16628223, 17467235, 17898078 and 4 more]; GIT2 (IntAct/BioGRID/HPRD) [PMID 11251077, 12006652, 16628223, 22728435, 31980649, 34079125]; GOLGA4 (BioGRID) [PMID 34079125]; GOLGB1 (BioGRID) [PMID 34079125]; GRB2 (BioGRID) [PMID 10085298]; GSK3A (BioGRID/HPRD) [PMID 16537926, 27684187]; GSK3B (HPRD) [PMID 16537926]; GSN (BioGRID/HPRD) [PMID 11577104]; H1-6 (BIND) [PMID 15163412]; H2AC7 (BIND) [PMID 15163412]; H2BC12 (BIND) [PMID 15163412]; H3C1 (BioGRID) [PMID 34079125]; H3C10 (BioGRID) [PMID 34079125]; H3C11 (BioGRID) [PMID 34079125]; H3C12 (BioGRID) [PMID 34079125]; H3C2 (BioGRID) [PMID 34079125]; H3C3 (BioGRID) [PMID 34079125]; H3C4 (BioGRID) [PMID 34079125]; H3C6 (BioGRID) [PMID 34079125]; H3C7 (BioGRID) [PMID 34079125]; H3C8 (BioGRID) [PMID 34079125]; H4C1 (BIND) [PMID 15163412]; H4C11 (BIND) [PMID 15163412]; H4C12 (BIND) [PMID 15163412].
PXN interacts with H4C13 (BIND) [PMID 15163412]; H4C14 (BIND) [PMID 15163412]; H4C15 (BIND) [PMID 15163412]; H4C16 (BIND) [PMID 15163412]; H4C2 (BIND) [PMID 15163412]; H4C3 (BIND) [PMID 15163412]; H4C4 (BIND) [PMID 15163412]; H4C5 (BIND) [PMID 15163412]; H4C6 (BIND) [PMID 15163412]; H4C8 (BIND) [PMID 15163412]; H4C9 (BIND) [PMID 15163412]; HAUS4 (BioGRID) [PMID 34079125]; HAUS7 (BioGRID) [PMID 34079125]; HCK (BioGRID) [PMID 36736316]; HDAC1 (BioGRID) [PMID 34709266]; HDAC6 (BioGRID) [PMID 25070956]; HELZ (BioGRID) [PMID 34079125]; HLA-A (IntAct/BioGRID) [PMID 31980649]; HLA-C (IntAct/BioGRID) [PMID 31980649]; HMGA2 (BIND) [PMID 15163412]; HNRNPM (BIND) [PMID 15163412]; HOOK1 (BioGRID) [PMID 34079125]; HRAS (IntAct) [PMID 34591642]; HSPA1A (BioGRID) [PMID 14718530, 31980649]; HSPA1B (BioGRID) [PMID 14718530, 31980649].
PXN interacts with HSPA4 (IntAct/BioGRID) [PMID 31980649]; HSPA5 (BIND/IntAct/BioGRID) [PMID 15163412, 31980649]; HSPA6 (IntAct/BioGRID) [PMID 31980649, 35831314]; HSPA7 (IntAct/BioGRID) [PMID 14718530, 31980649]; HSPA8 (BIND/IntAct/BioGRID) [PMID 15163412, 31980649]; HSPA9 (IntAct/BioGRID) [PMID 31980649]; HSPB1 (IntAct/BioGRID) [PMID 31980649]; IFT74 (BioGRID) [PMID 34079125]; IGBP1 (BioGRID) [PMID 22939629]; IGF1R (BioGRID) [PMID 10082579]; ILK (IntAct/BioGRID/HPRD) [PMID 11304546, 11694518, 17553790, 25852190, 26496610, 31980649]; IPO8 (IntAct/BioGRID) [PMID 31980649]; IQGAP1 (BioGRID) [PMID 24639526, 35831314]; IQGAP3 (IntAct/BioGRID) [PMID 31980649]; ISX (BioGRID) [PMID 12611588]; ITGA4 (BIND/IntAct/DIP/BioGRID/HPRD) [PMID 10604475, 11533025, 11919182, 12221126, 21173240]; ITGA6 (HPRD) [PMID 12033289]; ITGA9 (HPRD) [PMID 11598204]; ITGAV (BioGRID/HPRD) [PMID 11683411, 16600665, 30120307]; ITGB1 (IntAct/BioGRID/HPRD) [PMID 10604475, 10804218, 12221126, 26992741]; ITGB3 (BioGRID/HPRD) [PMID 11683411]; ITGB5 (HPRD) [PMID 11278329]; IVNS1ABP (IntAct/BioGRID) [PMID 31980649]; JUP (BioGRID) [PMID 35831314]; KANK2 (BioGRID) [PMID 34079125].
PXN interacts with KDM1A (BioGRID) [PMID 34709266]; KIAA1217 (BioGRID) [PMID 34079125]; KIAA1671 (BioGRID) [PMID 34079125]; KIF14 (BioGRID) [PMID 34079125]; KIF7 (BioGRID) [PMID 34079125]; KNTC1 (BioGRID) [PMID 34079125]; LCK (BioGRID/HPRD) [PMID 9488700]; LGALS1 (BIND) [PMID 15163412]; LIMD1 (BioGRID) [PMID 34079125]; LIMK1 (HPRD) [PMID 15023529]; LIMS1 (BioGRID) [PMID 26186194, 33961781]; LINC00632 (BioGRID) [PMID 36527092]; LMNA (BIND) [PMID 15163412]; LMO1 (IntAct/BioGRID) [PMID 32296183]; LMO3 (IntAct/BioGRID) [PMID 32296183]; LONP1 (IntAct/BioGRID) [PMID 31980649]; LRP1 (BIND) [PMID 15163412]; LRPAP1 (BIND) [PMID 15163412]; LRRC49 (BioGRID) [PMID 34079125]; LYN (BioGRID) [PMID 36736316]; MACF1 (BioGRID) [PMID 34079125]; MAGI1 (IntAct) [PMID 12444549]; MAP1LC3A (BioGRID) [PMID 28415719]; MAP2K1 (BioGRID) [PMID 35831314]; MAP2K2 (BioGRID) [PMID 35831314].
PXN interacts with MAP4 (BIND) [PMID 15163412]; MAP7D3 (BioGRID) [PMID 35831314]; MAPK1 (IntAct/BioGRID/HPRD) [PMID 14636584, 24706358, 25241761, 35831314]; MAPK3 (BioGRID/HPRD) [PMID 11784715, 35831314]; MAPK8 (IntAct/BioGRID/HPRD) [PMID 12853963, 23397142, 30120307]; MATK (BioGRID/HPRD) [PMID 10080957]; MIA3 (BioGRID) [PMID 34079125]; MIB1 (BioGRID) [PMID 34079125]; MICAL1 (BIND) [PMID 15163412]; MICALL1 (BioGRID) [PMID 35831314]; MON2 (BioGRID) [PMID 34079125]; MOV10 (BioGRID) [PMID 22658674]; MPHOSPH9 (BioGRID) [PMID 34079125]; MRPL12 (IntAct/BioGRID) [PMID 31980649]; MRPL16 (IntAct/BioGRID) [PMID 31980649]; MRPL23 (IntAct/BioGRID) [PMID 31980649]; MRPL3 (IntAct/BioGRID) [PMID 31980649]; MRPL32 (IntAct/BioGRID) [PMID 31980649]; MRPL4 (IntAct/BioGRID) [PMID 31980649]; MRPL43 (IntAct/BioGRID) [PMID 31980649]; MTCL2 (BioGRID) [PMID 34079125]; MVP (BIND) [PMID 15163412]; MYH9 (BIND) [PMID 15163412]; MYL6 (BIND) [PMID 15163412]; N4BP2 (BioGRID) [PMID 34079125].
PXN interacts with NAA10 (BioGRID) [PMID 22863883]; NARS1 (BIND) [PMID 15163412]; NCK1 (BioGRID/HPRD) [PMID 10330411]; NCK2 (BioGRID) [PMID 34079125]; NCOR1 (BIND) [PMID 11113628]; NDEL1 (IntAct/DIP) [PMID 19492042]; NEDD1 (BioGRID) [PMID 34079125]; NEDD9 (BioGRID/HPRD) [PMID 10455189]; NEMP1 (BioGRID) [PMID 34079125]; NF2 (BioGRID/HPRD) [PMID 12118253]; NIN (BioGRID) [PMID 28718761]; NLRP12 (BIND) [PMID 15163412]; NLRP3 (BioGRID) [PMID 33243234]; NONO (BIND) [PMID 15163412]; NRAS (IntAct) [PMID 34591642]; NT5DC3 (BioGRID) [PMID 35831314]; NUDCD2 (BioGRID) [PMID 22939629]; NUP62 (BioGRID) [PMID 34079125]; NUP88 (BioGRID) [PMID 34079125]; NXF1 (BioGRID) [PMID 22658674]; OFD1 (BioGRID) [PMID 34079125]; P2RX7 (BioGRID) [PMID 33243234]; P4HA1 (BIND) [PMID 15163412]; P4HB (BIND) [PMID 15163412]; PABPC1 (BioGRID/HPRD) [PMID 11704675].
PXN interacts with PAK1 (IntAct/BioGRID/HPRD) [PMID 10330411, 12006652, 31980649, 35831314]; PAK2 (IntAct/BioGRID) [PMID 31980649, 34079125]; PAK3 (HPRD) [PMID 11096073]; PAK4 (BioGRID) [PMID 26598620]; PANX1 (BioGRID) [PMID 33243234]; PARVA (IntAct/DIP/BioGRID/HPRD) [PMID 11134073, 18508764, 18940607]; PCNT (BioGRID) [PMID 34079125]; PCOLCE (BIND) [PMID 15163412]; PDIA3 (BIND) [PMID 15163412]; PDPK1 (HPRD) [PMID 14585963]; PEAK1 (BioGRID) [PMID 34079125]; PEX5 (BioGRID) [PMID 34079125]; PGAM5 (IntAct/BioGRID) [PMID 31980649, 34079125]; PHF21A (BioGRID) [PMID 34709266]; PI4KA (BioGRID) [PMID 34079125]; PICALM (BioGRID) [PMID 26344197]; PIK3C2A (IntAct/BioGRID) [PMID 31980649]; PIK3R1 (IntAct/BioGRID) [PMID 23397142, 25241761]; PKD1 (HPRD) [PMID 11113628]; PKLR (BioGRID) [PMID 12006652]; PKM (BIND) [PMID 15163412]; PLEKHG1 (BioGRID) [PMID 34079125]; PLEKHH2 (IntAct/BioGRID) [PMID 32296183, 34079125]; PLEKHN1 (IntAct/BioGRID) [PMID 32296183, 33961781]; POLR1D (IntAct/BioGRID) [PMID 21988832].
PXN interacts with PPP2CA (BioGRID/HPRD) [PMID 10675325]; PPP2R5C (HPRD) [PMID 10675325]; PRAG1 (BioGRID) [PMID 34079125, 36736316]; PRDX1 (BIND) [PMID 15163412]; PRKN (BioGRID) [PMID 35256949]; PRPS1 (IntAct/BioGRID) [PMID 31980649]; PRPS2 (IntAct/BioGRID) [PMID 31980649]; PRPSAP1 (IntAct/BioGRID) [PMID 31980649]; PRPSAP2 (IntAct/BioGRID) [PMID 31980649]; PRRG2 (BIND) [PMID 15163412]; PTBP1 (BIND) [PMID 15163412]; PTEN (IntAct/BioGRID/HPRD) [PMID 11857088, 23397142]; PTK2 (BIND/IntAct/BioGRID/HPRD) [PMID 7561682, 8922390, 9054445, 9418872, 9422762, 9442086 and 28 more]; PTK2B (IntAct/BioGRID/HPRD) [PMID 9091579, 9099734, 9422762, 10980697, 11036077, 31980649 and 2 more]; PTPN1 (HPRD) [PMID 9418872]; PTPN11 (IntAct/BioGRID/HPRD) [PMID 10655584, 14665621, 23397142, 24935154, 35831314]; PTPN12 (IntAct/BioGRID/HPRD) [PMID 9497381, 10400685, 10625692, 19167335, 27880917, 28514442 and 4 more]; PTPN14 (BioGRID) [PMID 34079125]; PTPN23 (BioGRID) [PMID 34079125]; PTPRB (IntAct) [PMID 19167335]; PTPRC (IntAct) [PMID 19167335]; PTPRG (IntAct) [PMID 19167335]; PTPRH (BioGRID/HPRD) [PMID 11278335]; PTPRJ (IntAct) [PMID 19167335]; PTPRK (IntAct) [PMID 19167335].
PXN interacts with PTPRO (IntAct) [PMID 19167335]; PTPRT (IntAct/DIP) [PMID 20133777]; PTPRZ1 (IntAct) [PMID 19167335]; PYCR1 (IntAct/BioGRID) [PMID 31980649]; RAB8B (BioGRID) [PMID 12639940]; RABGGTB (IntAct/BioGRID) [PMID 26186194, 28514442, 33961781]; RAN (BioGRID) [PMID 35831314]; RASA1 (BioGRID/HPRD) [PMID 10092539]; RASSF8 (BioGRID) [PMID 34079125]; RCN2 (IntAct) [PMID 7624774]; REPS2 (HPRD) [PMID 12149250]; RHOU (BioGRID) [PMID 26598620]; RNF146 (BioGRID) [PMID 27521426]; RNF5 (IntAct/BioGRID/HPRD) [PMID 12861019]; ROCK1 (IntAct/BioGRID) [PMID 31980649]; RPL10 (BIND) [PMID 15163412]; RPL11 (BIND) [PMID 15163412]; RPL13 (BIND) [PMID 15163412]; RPL14 (BIND) [PMID 15163412]; RPL15 (BIND) [PMID 15163412]; RPL17 (BIND) [PMID 15163412]; RPL19 (BIND) [PMID 15163412]; RPL21 (BIND) [PMID 15163412]; RPL22 (BIND) [PMID 15163412]; RPL23 (BIND) [PMID 15163412].
PXN interacts with RPL26 (BIND) [PMID 15163412]; RPL27 (BIND) [PMID 15163412]; RPL28 (BIND) [PMID 15163412]; RPL29 (BIND) [PMID 15163412]; RPL3 (BIND) [PMID 15163412]; RPL38 (BIND) [PMID 15163412]; RPL4 (BIND) [PMID 15163412]; RPL5 (BIND) [PMID 15163412]; RPL6 (BIND) [PMID 15163412]; RPL7 (BIND) [PMID 15163412]; RPL8 (BIND) [PMID 15163412]; RPL9 (BIND) [PMID 15163412]; RPL9P7 (BIND) [PMID 15163412]; RPL9P8 (BIND) [PMID 15163412]; RPLP0 (BIND) [PMID 15163412]; RPLP2 (BIND) [PMID 15163412]; RPS23 (BIND) [PMID 15163412]; RPS24 (BIND) [PMID 15163412]; RPS27 (BIND) [PMID 15163412]; RPS28 (BioGRID) [PMID 35831314]; RPS6 (BIND) [PMID 15163412]; RPS7 (BIND) [PMID 15163412]; RPSA (BIND) [PMID 15163412]; RRBP1 (BIND) [PMID 15163412]; SCYL2 (BioGRID) [PMID 34079125].
PXN interacts with SDC3 (BioGRID) [PMID 11278335]; SDC4 (HPRD) [PMID 11805099]; SEC16A (BioGRID) [PMID 34079125]; SEC23B (BioGRID) [PMID 22863883]; SEC24D (BioGRID) [PMID 22863883]; SELE (BioGRID/HPRD) [PMID 8609175]; SERPINH1 (BIND) [PMID 15163412]; SFPQ (BIND) [PMID 15163412]; SH3RF1 (BioGRID) [PMID 32296183, 34079125]; SHC1 (IntAct/BioGRID) [PMID 31980649, 34079125]; SHMT2 (BioGRID) [PMID 22658674]; SIPA1L2 (BioGRID) [PMID 34079125]; SIPA1L3 (BioGRID) [PMID 34079125]; SLC25A11 (IntAct/BioGRID) [PMID 31980649, 34079125]; SLC25A3 (IntAct/BioGRID) [PMID 31980649]; SLC25A5 (BIND/IntAct/BioGRID) [PMID 15163412, 31980649]; SLC25A6 (IntAct/BioGRID) [PMID 31980649]; SLC3A2 (BIND) [PMID 15163412]; SMG7 (BioGRID) [PMID 34079125]; SNCA (BioGRID) [PMID 36634849]; SORBS1 (BioGRID/HPRD) [PMID 17082770, 34079125]; SPICE1 (BioGRID) [PMID 34079125]; SQSTM1 (IntAct/BioGRID) [PMID 31980649]; SRC (IntAct/BioGRID/HPRD) [PMID 7534286, 10085298, 14665621, 35831314, 36736316]; SRSF3 (BIND) [PMID 15163412].
PXN interacts with SSBP1 (BIND) [PMID 15163412]; STAU1 (BioGRID) [PMID 36232890]; STXBP4 (BioGRID) [PMID 34079125]; SYK (BioGRID/HPRD) [PMID 9590268]; TBK1 (BioGRID) [PMID 34079125]; TBKBP1 (BioGRID) [PMID 34079125]; TCEANC (IntAct/BioGRID) [PMID 32296183]; TEC (BioGRID) [PMID 36736316]; TFCP2 (BIND) [PMID 15163412]; TGFB1I1 (BIND/BioGRID) [PMID 11463817, 15163412]; TGM2 (BIND/BioGRID) [PMID 15163412, 30120307]; TLN1 (BIND/BioGRID/HPRD) [PMID 7534286, 8641358, 9054445, 15163412, 22761432, 35831314]; TM7SF2 (BIND) [PMID 15163412]; TMEM33 (IntAct/BioGRID) [PMID 31980649]; TMPO (BIND) [PMID 15163412]; TNC (BIND) [PMID 15163412]; TNRC6A (BioGRID) [PMID 34079125]; TNRC6B (BioGRID) [PMID 34079125]; TNS3 (BioGRID) [PMID 34079125]; TOP3B (BioGRID) [PMID 35748872]; TP53 (BioGRID) [PMID 34079125]; TPGS1 (BioGRID) [PMID 34079125]; TRIM15 (BioGRID) [PMID 25015296]; TRIM67 (BioGRID) [PMID 36215168]; TRIP11 (BioGRID) [PMID 34079125].
PXN interacts with TRIP6 (IntAct/BioGRID/HPRD) [PMID 14688263, 31980649]; TTC28 (BioGRID) [PMID 34079125]; TUBA1A (BIND) [PMID 15163412]; TUBA1B (HPRD) [PMID 10840040]; TUBA3C (HPRD) [PMID 10840040]; TUBA3D (HPRD) [PMID 10840040]; TUBA8 (HPRD) [PMID 10840040]; TUBB (BIND) [PMID 15163412]; TUBB4B (BIND) [PMID 15163412]; TUBG1 (BioGRID/HPRD) [PMID 10840040, 11950600]; TUBG2 (HPRD) [PMID 10840040]; UBE3A (IntAct) [PMID 7624774, 9467941]; USP13 (BioGRID) [PMID 33243234]; USP7 (IntAct/BioGRID) [PMID 31980649]; VASP (BioGRID) [PMID 34079125, 35831314]; VCAM1 (IntAct) [PMID 19738201]; VCL (IntAct/DIP/BioGRID/HPRD) [PMID 7534286, 7566975, 8922390, 9054445, 10330411, 19492042 and 5 more]; VIM (BIND) [PMID 15163412]; WASF2 (BIND) [PMID 15163412]; WASL (BioGRID) [PMID 35831314]; WDCP (BioGRID) [PMID 34079125]; WDR45 (BioGRID) [PMID 34079125]; WHRN (IntAct/BioGRID) [PMID 27173435, 32296183]; XPNPEP2 (BioGRID) [PMID 12611588]; XPO1 (BioGRID) [PMID 22833565, 26673895].
PXN interacts with XRCC5 (BIND) [PMID 15163412]; XRCC6 (BIND) [PMID 15163412]; YBX1 (BIND) [PMID 15163412]; YES1 (IntAct/BioGRID) [PMID 32296183, 36736316]; YWHAZ (BIND) [PMID 15163412]; ZAR1L (BioGRID) [PMID 33961781]; ZFYVE27 (BIND) [PMID 15163412]; ZW10 (BioGRID) [PMID 34079125]; ZYX (BioGRID) [PMID 22863883, 34079125].
PXN is in a complex with ACTN1 (CORUM) [PMID 11113628]; ARHGEF2 (CORUM) [PMID 24706358]; ARHGEF7 (CORUM) [PMID 16944954]; ASAP1 (CORUM) [PMID 15719014]; BCAR1 (CORUM) [PMID 11113628]; CDH1 (CORUM) [PMID 11113628]; CTNNB1 (CORUM) [PMID 11113628]; CTTN (CORUM) [PMID 15719014]; DIAPH1 (CORUM) [PMID 24639526]; DVL2 (CORUM) [PMID 24639526]; GIT1 (CORUM) [PMID 15793570, 16944954]; IQGAP1 (CORUM) [PMID 24639526]; ITGA4 (CORUM) [PMID 15793570]; ITGAV (CORUM) [PMID 11683411]; ITGB3 (CORUM) [PMID 11683411]; ITGB5 (CORUM) [PMID 11278329]; JUP (CORUM) [PMID 11113628]; LGR4 (CORUM) [PMID 24639526]; MAP2K1 (CORUM) [PMID 24639526]; MAP2K2 (CORUM) [PMID 24639526]; MAPK1 (CORUM) [PMID 16849556, 24706358]; MAPK3 (CORUM) [PMID 24706358]; PAK1 (CORUM) [PMID 16944954]; PKD1 (CORUM) [PMID 11113628]; PTK2 (CORUM) [PMID 11113628, 11278329, 16849556, 24639526].
PXN is in a complex with PTK2B (CORUM) [PMID 11683411]; ROBO4 (CORUM) [PMID 19855388]; RSPO3 (CORUM) [PMID 24639526]; SRC (CORUM) [PMID 11113628]; TLN1 (CORUM) [PMID 11113628]; VCL (CORUM) [PMID 11113628]; WASL (CORUM) [PMID 24639526].